Gene list: Weight less than 3rd percentile
Species: Homo sapiens
Database: Enrichr library DisGeNET
Set type: genes associated with a disease
Resource: https://www.disgenet.org

Genes (37):
AMPD2 ANKLE2 ASPNAT ATP6V1E1 B3GALT6 B3GLCT CASK CDC45 CKAP2L COL7A1 CPAP DMD DPP6 GBA1 GHSR IFIH1 IGF1 IGF1R IGF2 KDM6A LARP7 MCM9 MED12 MFN2 NFIX
PCLO PEX19 PEX5 RAB33B RIN2 RPS6KA3 SAMD9 SLC9A6 SMARCAL1 SPRTN TBL1XR1 YY1AP1
